Organism: Homo sapiens
Source: Harmonizome dataset ClinVar Gene-Phenotype Associations 2025
Set type: phenotype
Association: gene-phenotype associations by crowd-sourced curation
Measurement: genetic association by literature curation

Genes (23):
- COASY (Coenzyme A synthase)
- LETM1 (leucine zipper and EF-hand containing transmembrane protein 1)
- REPS1 (RALBP1 associated Eps domain containing 1)
- PANK2 (pantothenate kinase 2)
- PLA2G6 (phospholipase A2 group VI)
- CLCN6 (Cl-/H+ antiporter 6)
- SLC5A6 (solute carrier family 5 member 6)
- CP (ceruloplasmin)
- SQSTM1 (sequestosome 1)
- IREB2 (iron responsive element binding protein 2)
- SGSH (N-sulfoglucosamine sulfohydrolase)
- CRAT (carnitine O-acetyltransferase)
- DCAF17 (DDB1 and CUL4 associated factor 17)
- WDR45 (WD repeat domain 45)
- CARD14 (caspase recruitment domain family member 14)
- ATP13A2 (ATPase cation transporting 13A2)
- AGTPBP1 (ATP/GTP binding carboxypeptidase 1)
- FA2H (fatty acid 2-hydroxylase)
- MATR3 (matrin 3)
- ADPRS (ADP-ribosylserine hydrolase)
- CYP2U1 (cytochrome P450 family 2 subfamily U member 1)
- SDHA (succinate dehydrogenase complex flavoprotein subunit A)
- PFN1 (profilin 1)

Set: Neurodegeneration
a retrogressive impairment of function or destruction of neural tissue (Mammalian Phenotype Ontology, MP_0002229)
